CENPBD1P (Homo sapiens): relations recorded in MSigDB transcription factor motif sets

CENPBD1P has its expression controlled by NRF1; ZBTB14.